Life stage: 221 min post first-cleavage Ce
Species: Caenorhabditis elegans
Database: WormBase development annotations
Description: The time period encompassing the 221st minute post first cleavage at 20 Centigrade with respect to Sulston's lineage tree.
Identifier: WBls:0000332
Parent terms: is a occurrent; is a C. elegans life stage occurring during gastrulation; part of gastrulating embryo Ce

Genes expressed at this stage: WBPaper00040986 (110):
alr-1, attf-2, attf-4, B0310.2, C25D7.10, C50F7.5, cdc-5L, ceh-16, ceh-21, ceh-27, ceh-32, ceh-36, ceh-41, ceh-43, ceh-6, cep-1, cnd-1, cwn-1, dhhc-10, die-1, dmd-4, dpl-1, dpy-31, dsl-1, eef-1A.1,
egl-27, egl-5, elt-1, elt-2, elt-6, eor-1, F16B12.6, F21D5.9, fkh-4, gadr-1, ges-1, glp-1, his-72, hlh-1, hlh-16, hlh-26, hlh-3, hmg-1.2, hnd-1, irx-1, isw-1, lgmn-1, lin-1, lin-11, lin-13,
lin-26, lin-32, lin-39, lir-2, lsy-27, mab-5, madf-10, mel-28, mep-1, mir-57, mir-61, mml-1, mnm-2, moe-3, myrf-2, nfyb-1, nhr-171, nhr-2, nhr-23, nhr-25, nhr-49, nhr-57, nhr-67, nhr-68, nhr-69,
nhr-79, nob-1, pal-1, pax-3, pbrm-1, pes-1, pgp-2, pgp-3, pha-4, pros-1, R144.3, rad-54.L2, rbm-26, ref-1, ref-2, saeg-2, sdz-28, sdz-38, sma-9, sup-37, swsn-7, T22C8.3, tbx-11, tbx-35, tbx-37,
tbx-38, tbx-8, tbx-9, tlp-1, tps-2, ttx-3, unc-130, vab-7, zip-8, zip-9
